NBAT1 (neuroblastoma associated transcript 1)
Homo sapiens, LncTarD

Positively regulated targets (4):
- GSK3B (glycogen synthase kinase 3 beta): Renal cell carcinoma, ceRNA(miR-346), cell proliferation(+);cell migration(+);cell invasion(+);WNT/beta-catenin signaling pathway(+); PMID 31298469
- PTEN (phosphatase and tensin homolog): Gastric cancer, cancer progression(+); PMID 31128020
- SOCS6 (suppressor of cytokine signaling 6): Urinary bladder cancer, ceRNA(miR-21-5p), cell metastasis(-);cancer progression(-); PMID 30310053
- SOX7 (SRY-box transcription factor 7): Malignant glioma, ceRNA(miR-21), prognosis(-);cell proliferation(+);cell migration(+);cell invasion(+);; PMID 32782620

Negatively regulated targets (3):
- DKK1 (dickkopf Wnt signaling pathway inhibitor 1): Breast cancer, histone modification, cell metastasis(-); PMID 26378045
- MYC (MYC proto-oncogene, bHLH transcription factor): Hepatocellular carcinoma, tumorigenesis(+);apoptosis process(-);cell cycle(+); PMID 33387362
- REST (RE1 silencing transcription factor): Neuroblastoma, cell proliferation(-);cell invasion(-); PMID 25517750

Targets reported both ways (1):
- SOX9 (SRY-box transcription factor 9): Gastric cancer, protein stability, cancer progression(+); Gastric cancer, cell proliferation(-);cell migration(-);cell invasion(-); PMID 30287498

Targets, other relation (1):
- EZH2 (enhancer of zeste 2 polycomb repressive complex 2 subunit): Breast cancer, interact with protein, cell metastasis(-); PMID 26378045
